# PD086217

Organism: Homo sapiens
Source: Probes & Drugs

Targets (8):
- HTR1B (5-hydroxytryptamine receptor 1B): biochemical pActivity 5.92
- HTR1F (5-hydroxytryptamine receptor 1F): biochemical pActivity 8.12
- HTR2A (5-hydroxytryptamine receptor 2A): biochemical pActivity 5.32
- HTR4 (5-hydroxytryptamine receptor 4): biochemical pActivity 5.4
- HTR1A (5-hydroxytryptamine receptor 1A): biochemical pActivity 7.25
- HTR2C (5-hydroxytryptamine receptor 2C): biochemical pActivity 5.72
- HTR1D (5-hydroxytryptamine receptor 1D): biochemical pActivity 6.14
- HTR1E (5-hydroxytryptamine receptor 1E): biochemical pActivity 6.18
